Organism: Homo sapiens
Source: Probes & Drugs

Targets (14):
- ALDH1A1 (aldehyde dehydrogenase 1 family member A1): biochemical pActivity 4.4
- FBXO3 (F-box protein 3): biochemical pActivity 4.75
- FFP: biochemical pActivity 4.1
- HPGD (15-hydroxyprostaglandin dehydrogenase): biochemical pActivity 4.45
- KDM4E (lysine demethylase 4E): biochemical pActivity 4.9
- KMT2A (lysine methyltransferase 2A): biochemical pActivity 4.62
- L3MBTL1 (L3MBTL histone methyl-lysine binding protein 1): biochemical pActivity 4.5
- MAPT (microtubule associated protein tau): biochemical pActivity 4.6
- MEN1 (menin 1): biochemical pActivity 4.62
- NPC1 (NPC intracellular cholesterol transporter 1): biochemical pActivity 5.25
- POLB (DNA polymerase beta): biochemical pActivity 4.3
- RAB9A (RAB9A, member RAS oncogene family): biochemical pActivity 5.35
- RECQL (RecQ like helicase): biochemical pActivity 4.6
- TGR: biochemical pActivity 4.4

Compound: PD232930
